Organism: Rattus norvegicus
Source: Rat Genome Database disease ontology annotations
Evidence codes: ISO sequence orthology

Genes annotated directly (1):
- Atp11a (ATPase phospholipid transporting 11A): ISO from OMIM; ISO from ClinVar PMID:25741868

Disease: hypomyelinating leukodystrophy 24
A hypomyelinating leukodystrophy characterized by global developmental delay and neurologic deterioration that has material basis in heterozygous mutation in the ATP11A gene on chromosome 13q34.
Identifier: DOID:0070406
Synonyms: HLD24
Parent terms: is a autosomal dominant disease; is a hypomyelinating leukodystrophy
